nucleotide-sugar metabolic process
Dictyostelium discoideum, Gene Ontology annotations

The cellular chemical reactions and pathways involving nucleotide-sugars, any nucleotide-carbohydrate in which the distal phosphoric residue of a nucleoside 5'-diphosphate is in glycosidic linkage with a monosaccharide or monosaccharide derivative.

Identifier: GO:0009225
Synonyms: nucleotide-sugar metabolism
Parent terms: is a nucleoside phosphate metabolic process; is a carbohydrate derivative metabolic process
Child terms with annotated genes: UDP-alpha-D-glucose metabolic process (3); UDP-N-acetylglucosamine metabolic process (6); nucleotide-sugar biosynthetic process (15); GDP-mannose metabolic process (7); GDP-L-fucose metabolic process (4)
Aspect: biological process
Evidence codes: IBA biological aspect of ancestor; IEA electronic annotation

Genes annotated directly (2):
- tgds (hypothetical protein): involved in, IEA
- parG (poly glycohydrolase): involved in, IBA

Further genes annotated to more specific terms (18):
gna1, pmmA, gnpda1, DDB_G0286603, mpi, DDB_G0269678, DDB_G0288981, fpgt, uppA, ggtA, mpgA, mpgB, DDB_G0281789, ugpB, DDB_G0270184, gmd, uap1, pmmB
